Gene set: H4K91ac_IMR90 (part 1 of 2)
Species: Homo sapiens
Database: Harmonizome dataset Roadmap Epigenomics Histone Modification Site Profiles
Set type: histone modification site profile
Association: gene-histone modification site profile associations by modification of histone near gene in cell or tissue
Measurement: histone DNA-binding by ChIP-seq

Genes (3328):
NFYB, SNRPA, PAFAH2, CNNM4, CAAP1, FERRY3, BUD13, ZNF222, TMCO6, MRPL35, CASC3, C5orf15, BGN, PIGT, SLC9D1, ANKRD40, TSPAN31, ATG12, LOC257396, ADAMTSL1, ATP5MK, SLTM, HIPK1, YIPF6, NUP160,
ZNF266, MIR942, LOC100129917, PPIL2, DISC2, IFT22, MEPE, DMPK, RBM25, CEP162, AP3S1, KDM4C, UBA7, ZZEF1, CCDC71, GPR180, UBE3B, UNK, NUDCD3, YES1, WDR12, GIPR, MLYCD, STRAP, ATF2,
MANBAL, SMPD4, PCDH18, ZFPM2, MARCHF7, NFU1, TMEM214, RGP1, CLEC2B, SOX5, SNX19, VEZF1, CENPP, EFR3A, XPC, GPT2, H2BC10, NOL12, SLC25A21, EMC4, METTL3, PPP1R12A, WDR43, HECTD2, ZNF583,
GID8, MED16, NDUFB3, TRMO, ADO, FCRLA, FAU, NAA80, RAB34, ZNF148, WDHD1, BMAL2, SRPX2, CDC27, DCTN6, STRN4, ZNF160, THBS3, MYBBP1A, ZNF460, SKIDA1, H2BC5, NT5C, COPB1, TRIAP1,
RCOR3, MTX3, ATRIP, MRPS26, TMED3, UBFD1, SUGP1, ATXN10, LIN7C, TEAD4, SLF2, SERPINB8, CACNA1A, STK16, ANKRD42, UPF2, SETMAR, PLCXD1, ABHD13, TM9SF3, OSMR, ZBTB3, YPEL3, JAZF1-AS1, PPME1,
ZNF143, SMARCD1, ARFGAP2, HARS1, ERBIN, LINC00265, LMNTD1, LSM3, FUCA2, TNFAIP1, LOC100506083, BROX, SMYD5, LINC00526, RAB11B, IKBKE, MUS81, UNC45A, TOR4A, RAPGEF6, BTBD10, RGS5, ARCN1, STRN3, ORMDL2,
ITGB1BP1, FLJ30679, TOB2, YY1AP1, C14orf119, AHI1, WIPF2, EPRS1, PCMT1, SRP19, SYNRG, SPPL2A, CYP51A1, ORC5, UBE2K, RRAGA, MTPN, UBL5, CMAHP, SRM, POLR2C, WDR35, HEPACAM, TYMSOS, SMIM26,
C1S, GCN1, MORF4L1, CARD8-AS1, KIAA1614, ACAD10, MET, FCF1, LAMB2, FUBP1, SMAP1, CDK5RAP1, SLC7A6OS, PABIR1, DUS1L, IFT70A, POLH, COL8A1, LYPLAL1, MTRF1L, ZNF836, GALK2, MIR3650, FBXO30, CACTIN,
SLC67A1, USP16, IST1, BCLAF1, THAP2, LOC284023, PRELID3B, CRLF3, CDT1, LRRC40, MAP2K6, ZDHHC5, DXO, CEBPG, SENP1, GPR107, MTMR2, RPL23AP7, HAUS6, RB1, DCUN1D2, CAST, ZNF544, CGGBP1, TUBE1,
ZBTB35, ZBTB7B, MAPK1IP1L, EFCAB6, PNPLA2, SOS2, ZBTB6, TMLHE, IDH3B, RNF138P1, TXNDC11, ARID1B, CTDP1, KNL1, METTL4, ATG10, GOLGA1, MAPK3, HAX1, NHLRC2, SLC35B3, ZNF614, PRCC, KDM4D, ARPIN-AP3S2,
ZNF436, USP5, TBCA, DNAJC7, RAD9B, FLNA, ARMS2, ITPA, RPL32, MBOAT1, TTC17, ALG3, RTN4IP1, ZMYND11, GNAI1, POGLUT1, CENPBD1P, SETD4, PSMB11, CPAP, GPATCH3, MICALL1, DLEU2, SWI5, CMTM6,
MIR100HG, AIDA, TCF4, LMAN1, POLE4, ERCC3, AGL, CHMP5, MAP4K3, TRPC3, TIGD1, GTF3C2, ZNF484, TIMM8A, IRF2BP1, SYVN1, CFAP300, THAP7, SAR1B, PAIP2, UNC50, LOC100507564, NPAT, LRCH1, L3MBTL2,
ACOT9, DCAF10, IWS1, TMEM79, RBM8A, ZNF445, PHF5A, ARPIN, CDKAL1, CCDC34, BTN2A1, GLTP, C6orf52, LOC729506, DPH6, DOCK11, DSCC1, GPCPD1, LAMA2, CYP27A1, TMEM109, IPO5, TMEM248, UFC1, DSN1,
SIRT6, GPN3, HADHB, RNF123, ZBTB40, TM2D3, UFM1, ZFP37, IPPK, MIR190A, ERAP2, ADRM1, SDR39U1, ST13, JAK3, PATL1, EXOSC7, MIR193A, TPGS2, SARNP, COX10, CAMKMT, PCGF6, HGF, SLC35A4,
POLR3F, PYGO2, GTPBP10, AKAP9, FASTKD4, COMMD3-BMI1, SVIL, ANAPC7, PRMT3, TFPI, IFI27L2, HMGN1, MAB21L3, MSN, BDKRB2, FAF2, MANSC4, CBLN3, CD109, RPL39, RAP1A, TMBIM6, QSOX1, CCDC82, RAD51,
ZFAND3, TCOF1, GRAMD1A, MIR3189, CMC2, RPLP2, MZT2A, MTERF1, RPL21, ORMDL1, DORIP1, TNFRSF19, TNPO3, SRRM1, METTL25B, MYO19, GCC2, PTRHD1, NPHP3-ACAD11, SMG8, PLPBP, TAF1B, UGDH, ARID5B, FMN1,
KCNJ15, GBP2, PLK2, AVPI1, METTL9, TRAPPC13, PIK3C2A, LEKR1, ITSN1, ME3, DAP3, FLCN, SEMA3C, FBN1, DENND5A, DRAM2, VPS26C, ZNF133, XPO7, PLAC9, HMGN5, AURKB, TMEM9, NUBPL, SPATS2,
PRPF4, EPHX4, ZDHHC7, SAYSD1, FAM229B, CCDC122, METTL6, PPP1R3F, PLK4, ZNF180, CEP97, TMEM240, DERL2, GUF1, RABGGTA, KCTD13, TBC1D8B, C17orf107, LOC100287015, CZIB, DHX35, STPG1, EIF2B5, UBAP2, RHOA,
TM7SF3, RAB7A, SEC23A, COPZ1, DNAI4, MAPK7, TRAPPC2, MTCH1, EPS15L1, WDR24, ZNF275, RBM26, PKNOX1, RPS21, SUSD6, CTXN1, EPM2A, LOC441242, CST3, CELF1, SIAE, UBE2V2, GGPS1, SEC23IP, ALPK2,
INTS3, F7, ZFP64, MTIF2, NEURL2, GUSBP5, ALPK1, RASA1, SH3YL1, HARBI1, CMTR1, NCAPD2, CLASP1, NAA35, SPIN3, YWHAH, MYD88, CPLANE2, PDE7A, CUTC, RINT1, GALE, RNF111, VWA8, DET1,
SPRTN, SNHG29, FAM50B, PAFAH1B2, TBC1D7, MMGT1, TSNAX, TOMM5, TMEM9B, KDM4A, HMGB2, IL21R, MRPL47, ZNF214, ABCA12, FAM162A, MPZL3, ZNF501, SHC3, LOC100288846, LOC100133091, IRAK1BP1, TRIM44, COQ10A, SCAF8,
EXOC6B, LOC728024, C15orf40, DNAAF5, TSEN15, MYL12A, SH3D19, MEF2A, ZNF69, CYB5R3, SLC38A4, BECN1, RBM34, TASOR, ZNF274, ARHGAP12, MEX3A, UBL7, GPBP1, LOC643733, TAF1, BLOC1S6, HAS2, ZNF830, OAS3,
CS, PRR14, PIP4K2A, ABCA6, TMEM53, RPLP1, EARS2, ZNF780A, ITPKC, COQ10B, ACTMAP, CLSTN3, DHX8, NCKAP5, TAF6L, GFUS, RNF25, TRMT10A, RAD51AP1, GBA2, RPN2, RPL23AP82, ZNF621, ALG8, SF3A2,
AKT2, CSRP2, LOC339593, C17orf58, TSNAX-DISC1, CDC42BPB, TTC8, DHRS7, HNRNPA2B1, DYNLT4, CPSF2, ZNF487, DDX6, C1orf56, MIR4757, PTCD2, IFT52, ZNF574, NUP85, JCAD, CDC42SE2, COX17, SNF8, OPTN, RPP38,
RFK, ALDOA, NEIL3, NAA38, MOCS3, RPL22, PRIMPOL, HNRNPD, PARD3B, SCFD1, KXD1, NEK11, CALHM4, FAM13A, OSGEP, LDHA, LATS2, RIF1, BMS1P4, DDX50, LETM2, CHCHD1, TPI1, ACADM, TIA1,
NOL6, MCTS1, ACO2, XPO1, UBQLN2, PARP14, RNF135, CALCOCO1, PHF7, SGO1, NCAPH, ELP6, CSDC2, RUVBL1, NIFK, POC5, IFITM2, REEP4, KLHL20, PHTF2, FEM1C, C19orf12, MDN1, ZNF689, FHL2,
PLPP1, NUP155, TAF2, CCT4, XRN2, CAVIN3, RRP15, MRPS16, ZNF512, CARINH, SRCAP, LRCH2, EBF1, ZNF16, RTL10, IL12A, JOSD1, NKTR, DNAL4, MCMDC2, RAB22A, RTRAF, LRRC42, GPATCH2, DZANK1,
USP8, GLB1L, CDK13, ANKFY1, PROS1, TOE1, BIRC6, LINC02872, CASP8, TDP2, CLCN4, MRRF, MSL2, OGA, SRP9, STX4, ATP5PO, NDUFAF7, COA1, PSMB7, SNRPB2, ZFP28, KCTD5, SKP1, TMEM128,
PCED1A, RPF2, PIM1, INTS4, PRDM8, TRIM32, PSAP, DTX3L, SLC26A6, RGS18, HECTD1, TCP11L1, PPIEL, ZNF260, PBDC1, MBD3, PRKRA, DBIL5P, AP4M1, DMC1, ST7-OT4, TYW5, BBS4, ZNF764, SSBP3,
SPTLC3, GTF2E1, PHAF1, ATXN7L1, TFB1M, SH2B1, PSMB4, ADPRS, NOL3, LINC00189, ZYG11B, TGFBRAP1, IVNS1ABP, RPS27L, SART1, CCDC59, MLLT3, THUMPD3, HSPA9, ZSCAN30, ACSF2, DBT, COA7, LMF2, AFG1L,
UBE2N, TBC1D17, LOC100270746, UBE2I, C1QTNF6, TRO, ZNF772, NUDT4B, TPM2, MTA3, WASHC3, GPR19, ATP10D, NDUFA12, SCMH1, GTF2H2C_2, ESYT1, TMEM200B, DCAKD, FLOT2, NUDT12, SCARNA16, RAP1GDS1, STXBP5, LY96,
PTGES3, SLC25A24, PKMYT1, CERCAM, PEMT, THAP1, CRADD, NCEH1, FCHSD1, IL1B, C11orf52, TUBB2A, GNG2, CSNK1D, ACYP2, LOC730101, IFI44L, SESN2, SEC62, RBM22, BMI1, GPATCH8, TMEM138, AFAP1, CFL1P1,
TSG101, YIF1A, OSBPL9, XRRA1, NMNAT1, COMMD3, RILPL1, XPO5, TNFSF12, NUP35, MIR4672, STRIP1, HSPE1, HSPBP1, ACOT13, LINC01465, SRSF1, STXBP2, MADD, BNIP3L, YAE1, KRABD4, SLC15A4, TRAM1L1, ODR4,
NDC80, MCEE, ZC3H3, RAMAC, PCMTD1, TMPRSS11D, RARS2, MIR320A, PPIB, NCK1, WDR48, CUL2, TNRC6A, FLT3LG, XRCC5, PPIL3, SPCS1, KIF9, DHRS4L1, CASP2, YWHAE, SNRNP70, LOC100507462, TXN, EMG1,
BTN2A3P, ATPSCKMT, LEPROTL1, TFCP2, USP32, NHLRC1, IRF9, MAP3K12, FCSK, PGAP4, LOC100130691, ECI2, DHFR, ZSCAN22, ZNF462, LYRM4, ZNHIT6, RPL4, RNASEL, ETFB, BACC1, TSPYL3, KBTBD2, GMDS, ENTPD5,
TARDBP, KRTAP2-4, BAG1, BTF3, SNORD50B, ZNF74, SFT2D3, C1RL, BLOC1S4, MRM2, DNA2, POMZP3, NXT1, PSMD4, SFSWAP, CALCRL, WARS2, ANKRD36B, SCAMP3, FZD2, CCDC97, HENMT1, GOLGA4, ORC1, PPIG,
SYDE1, RPF1, CMPK1, SETD5, DTD2, RPL34, SMARCC1, DYNC1LI1, RNF6, RIBC2, DIDO1, QTMAN, DCAF11, G3BP2, TRMT1L, SLC25A15, METAP1D, FKBP10, SEMA5A, RNPC3, HCFC2, RPL31, ERAL1, ERBB2, GTF2F2,
TCP11L2, CNIH1, DDX19B, CPNE1, MRPL22, EIF4H, SLC35A3, ACCS, DCP1A, PPP4R2, IRAK1, CCDC167, CWC22, ADM, ARL1, CDC50A, NBAS, PSMC1, MICU3, AAR2, LOC150776, MCM7, ZSCAN12, OSTC, TMEM258,
LOC100506207, OPA3, UBE2S, CMIP, COX16, ACIN1, ZNF18, WBP11, EXOSC9, MIR99AHG, CBY1, KRR1, LENG1, ZNF572, FAIM, CCT5, COL24A1, PGBD2, WHAMMP3, ACAD11, ETNK1, TAF9, USP18, NUF2, SPIN2B,
CCM2, MBD5, TRA2A, EXOSC2, ZNF264, PSMA5, DMAC2L, IMMT, MAP3K1, HNRNPK, STXBP4, POC1B-GALNT4, TMX2-CTNND1, TMEM68, SLC35A5, KCMF1, PPIE, PNRC1, LINC01547, ATXN2L, MSH3, BRK1, ZFAND2A, GTF2H2C, PTPRG,
ZNF155, SLC39A1, LENG8, RFX5, KDM5C, CHD8, DOLK, PHKB, TP53, SEPTIN11, ITGB3, CCDC174, BBS10, PGM5P2, SUGCT, IFT81, MAP7D1, MRPL9, PGBD1, EDEM2, CSTF1, WWTR1, SND1-IT1, ATG9A, ATP6V1G1,
EEF1B2, TMEM208, NAGLU, ACTR2, PTPMT1, KCTD16, LRSAM1, PMM2, GUCD1, CKAP5, CDON, TPR, ATP8B3, NDE1, RUNDC1, BTBD2, TOR1AIP2, SLAIN2, C4orf36, ZNF600, RPN1, TPI1P2, C3orf38, ATP2B4, PEF1,
FARS2, C18ORF21, TUBGCP4, SSB, ADORA3, HERPUD1, MIR323B, SEMA3A, STARD10, SGMS1, DCSTAMP, IFT20, JPX, HDHD5-AS1, TPX2, TAPBPL, TTC39B, SRSF5, SASH1, LOC100506801, UBE2C, C2CD3, KLF11, CHAC2, SNAPC3,
COX7B, STAT2, YIPF5, SLC25A53, PPP5C, RXYLT1, UBE4A, GPRASP3, DYNC2I2, LOC100131564, MBTPS1, SF3B2, CRABP2, SLC36A4, LINC00115, CFAP251, GALNT5, FUS, RIOX2, ZNF674, MIER1, INTS14, UBIAD1, TMEM25, WDR33,
LIMA1, NKIRAS2, TRIM41, HELB, HNRNPDL, SLC35G6, SEC16A, SPATA6, SUPT16H, MRPL17, PAN2, USP6NL, DARS2, HMBOX1, GGT5, FEN1, ZNF793, WDR73, CLCF1, FARSB, NUCKS1, P3H3, LAMTOR3, LINC00471, PCDHGA6,
IGF2BP2, MIR4727, QRSL1, MTHFSD, STAT1, RC3H2, MLKL, ACTRT3, ZNF397, KPNB1, JRKL, ISY1-RAB43, CENPE, METAP2, EIF4A2, BBC3, APOBEC3C, NDUFA9, PDSS1, HYAL3, LEO1, NAMPT, LYSMD3, PRKACB, THUMPD2,
RAB28, TPT1, CPQ, EXOSC10, SOCS4, ENTPD3-AS1, H4C8, EAF1, HSPB2, SUPT5H, COTL1, TRIM46, HELZ2, GATB, GTSE1-DT, STK36, DENND6A, SV2A, LRIG2, NDUFA13, GGCX, MAPRE1, ZNF304, MFSD11, PSMC2,
UBA6, TRIM13, FBXW9, C2orf68, PON2, SLC3A2, RPL32P3, NKAPD1, XBP1, HARS2, RTL9, GSPT1, ZNF546, ZBED1, ZMYND12, CMBL, TRIP4, EIF3D, DCPS, NFIL3, FCHSD2, NDUFC2-KCTD14, ST20, C1R, CBX3,
FAM218A, SRPRA, IRF2, H6PD, MCCC2, PPDPF, COQ8B, DCLK2, SMARCE1, KNOP1, CA13, DNAJC17, SNX4, PRDX5, RAN, LAMC1, MIR152, TIMM10B, PITPNB, LOC100272217, ROBO4, KIF20A, CDKL3, DDX24, DLST,
ATPAF1, PHPT1, STAM2, BTAF1, IFNGR1, ZDHHC3, SEC24B, PHB2, XRCC6, MAU2, C2orf69, LRRC58, ATP5F1A, LOC100506804, ZNF804A, MMAA, FIP1L1, MRPS22, ECH1, RRP36, CCDC77, GMPPA, SLC5A6, KLHL12, LOC100505841,
DDX20, GAPVD1, BRD9, DPY19L4, PRKG2, TMUB2, DNAJC27, SH3RF1, SH3BGRL, CARD8, KRIT1, SENP6, TMEM126A, TMEM263, UBE2D3, COG5, SAMD8, LRP6, LOC100506178, B3GAT3, SEC61B, SMIM15, ZC3H10, ARFGEF2, HEXIM2,
CCDC28B, PCSK7, ABRACL, YIPF2, LOC645434, NUFIP1, LY6S-AS1, ASTE1, NOL8, LUC7L3, CCZ1B, PLOD1, DNAJC27-AS1, IMPACT, MOCS2, NEK3, LOC100289495, ESCO1, NT5C3B, KLHDC2, RMI1, STAR, COL4A5, TCF25, LOC148413,
TRIM45, MICAL1, C11orf58, TMED4, NPRL2, PLEKHA8P1, PAK1IP1, COX6A1, DUSP16, DPAGT1, CCNL2, MIR4708, IFI35, ZNF10, KRTAP4-11, APOBEC3B, EIF4B, MTERF3, SPATA20, PDIA3, GUSB, ZFYVE16, DRAM1, WDR36, CWC15,
SECTM1, DGCR6L, CWC25, KIF20B, IGFBP3, FRMD6-AS1, NDUFA1, ATP5F1B, AP1G1, RICTOR, COPRS, MIR497HG, TFIP11, COPB2, GTF2IRD1, PANK3, USO1, PRRC2C, PGAP3, HIRIP3, PDCD11, PGGT1B, SCN9A, RSBN1L, CEP250,
ETF1, SPG21, FBXW2, OSGEPL1, TXNDC17, SMG9, HACD1, MTA1, ZNF548, S100A16, ZNF827, ATIC, ELOB, MIR4733, C12orf60, SYS1, PTBP3, GAS5, TLR3, CD164, SNTB1, RAE1, RHOG, CTSK, DEDD,
GPX1, CKAP2, MAPKBP1, GOSR2, ELAC1, RBM12, MAPK14, BCKDK, ATP6V1H, PRC1, ZCRB1, POLR2K, PSMD9, NEK9, OR2F2, TANGO2, CREB1, BORCS7, FNTA, RANBP2, PPP1R37, C2CD5, BTN2A2, RPLP0, HSDL2,
YBEY, FRK, POLR1C, TMEM186, AKAP10, LOC100270804, DELE1, ALG14, HTRA4, ATXN7L3, TBC1D15, C18orf63, ERLIN2, POLR1H, NDUFAF1, ATP6V0E1, ZNF697, SLC38A6, HEXA-AS1, ACOT8, HPS5, FKTN, TRIOBP, SLC16A5, GPX4,
CAMTA2, ZNF628, RSU1, ZC3H15, SLC38A9, PRKAG1, SLBP, APEH, DIAPH3, RNF121, ENTREP3, NEURL4, TCTA, LPCAT4, BCL2L12, USP46, COL12A1, ERH, IKZF2, PSMC6, INF2, CCDC88A, GABPB2, C5orf63, TSN,
NCOR1, UPF3A, WDR83OS, SELENOS, MSRA, METTL1, THSD1P1, HASPIN, MRPL3, APBB3, NDUFS3, VIPAS39, SND1, CYB561A3, IPO9, SLC12A6, CRAT, PNN, CEP57L1, PARP3, ERO1A, TIMM9, CLN5, LCA5, SFTA1P,
H4C9, PSMA4, HSPB6, ZNF592, LHFPL1, CNOT8, FBXL9P, RBSN, ZBTB26, TMEM101, KIAA1328, HMMR, COP1, KIF3B, GFOD2, EPS8, KAT7, RALBP1, CAPN15, EBI3, ZNF701, COPA, IZUMO1R, ZNF785, UBL3,
TNKS2, TAOK1, TSPAN10, TICAM1, SNORD49B, PLAC1, TIRAP, IPO8, BNIP3, ZNF226, ABI2, EIF2B2, PDLIM3, GOLPH3, SPTY2D1, MLH1, MICU2, UBA2, NDUFB8, ZSCAN31, NPAS2, INPP1, PDE12, EIF2A, RBPMS,
MIR31HG, PSME3IP1, SNORD55, COL3A1, RTL8C, MIR330, COA8, H4C5, VPS35L, MED20, MIR423, MEAF6, PTBP2, OTUD3, ZNF770, WDR45B, ARFGEF1, ERP29, ABCB7, PRMT9, DNAAF9, TRMT10B, GNRHR2, USP15, RNF115,
GOSR1, SLC30A5, NCLN, LRCH3, IRAK3, PHF2, EED, GPR137B, NARS1, ZMYM1, PLEKHA6, ATG3, ACO1, KLHDC4, LTV1, ATE1, COA5, TRAF4, RNF113A, BAG2, G2E3, MRPS18A, TCF12, PTP4A1, PDCD4,
DDX17, CPA4, GDI2, ZFP69B, CNPY2, RRN3P2, ZNF829, SLU7, GDPD4, ITFG1, EVC2, MTO1, CSTF2T, ODF2L, EIF4E2, ZNF2, MTX1, NCSTN, ARPC5L, PCMTD2, POLI, SEPSECS, AHR, TRIM56, RIPOR2,
CCDC22, TMEM14A, GLMP, AFF4, CFAP298, MDH1B, SFT2D1, THAP5, MTTP, NUP58, MLC1, CLEC12B, PRH1-PRR4, THOC7, AP5Z1, PPWD1, CLN3, NTF3, ZNF644, CYB5D2, ANKIB1, RBMX, LDAF1, NDUFS5, MAD2L1,
SYF2, EIF4A1, DENR, KDM2A, PMF1-BGLAP, LOC100287036, POT1, AP5M1, GNB1L, TIPRL, LLPH, MFSD1, CCDC124, GRWD1, LIN37, ARL2BP, RCE1, R3HDM4, UBALD1, TAB2, EXOC3-AS1, TMEM220, ZNF207, ZNF573, PRSS12,
CCDC28A, CSPG4, DEPDC5, TCEANC, LOC91450, BRAP, TRNAU1AP, VAMP5, FAM227B, ALDH16A1, ZSCAN21, GTPBP8, ZSCAN9, ALG1, CDIN1, GOPC, MOV10, CDC26, TRMT61A, ENO1, CATSPERE, TEAD2, WDR44, ARMCX5-GPRASP2, RNFT1
